# MP_ABNORMAL_FIBROBLAST_PROLIFERATION

Organism: Mus musculus
Source: MSigDB 2026.2.Mm, Mammalian Phenotype Ontology

anomaly in the ability of a fibroblast cell population to undergo expansion by cell division

Members (159):
Ccdc80, Sod1, Med1, Trap1, Stag1, Txnrd2, Lrwd1, Sesn2, Rnaseh2b, Hdgfl2, Htatip2, BC004004, Cacybp, Ncoa4, Sp2, Med31, Ing1, Itgb1, Stip1, Pdgfrb, Vcl, Rnf8, Rbl1, Ctc1, Ccdc6,
Hint1, Fdxr, Nedd4, Aktip, Sulf2, Lmna, Clpp, Psme3, Skil, Dsg2, Lyar, Tln2, Pdgfra, Rheb, Nono, Gnl3, Fbxo4, Fxn, Gcn1, Hus1, Ggct, Mif, Hat1, Mcm9, Gadd45a,
Nupr1, Ndrg2, Sulf1, Shmt2, Btrc, Lig4, Lzts1, Fgfr3, Slk, Dcun1d1, Sertad2, Rpl29, Dok1, Rangrf, Igfbp7, P2rx2, Dkc1, Brca2, Ppp5c, Uimc1, Fbxo22, Pak2, Alg2, Cdkn1a, Txnrd1,
Cbx7, Ncoa6, Lig1, Ptk2, Mad2l1bp, Fen1, Nbn, Oga, Dph1, Npm1, Map3k7, Topors, Inca1, Bub1, Pkn2, Prmt6, Smarcal1, Glrx3, Patz1, Cripto, Hsd11b1, Hmgn1, Ercc6l, Kif18a, Cdkn2b,
Jun, Top1mt, Tnf, Trp53, Polb, Kmt2a, Cd44, Ptges3, Cdkn2a, Mxra7, Cirbp, Ybx1, Zfp768, Ep300, Raf1, Arhgap1, Ube2o, Lats1, Taf4, Lum, Kat2a, Ppp1r13l, Ip6k2, Mdm2, Mcm8,
Tlr4, Phc2, Rad54l2, Eif3e, Wasl, Rb1, Pml, Acp1, Katnb1, Sirt2, Myc, Fn1, Pcbp4, Cbx2, Phf14, Slc7a11, Rbm3, Pik3cb, Usp11, Mapk3, Sprtn, Ski, Pole4, Pgp, Mcm4,
Fndc3b, Col17a1, Recql, Atm, Hspb1, Dnm1l, Brca1, Jund, Babam2

Exact source: MP:0011702
